# calmodulin-dependent protein kinase activity (GO:0004683)

Organism: Caenorhabditis elegans
Source: WormEnrichr library GO Molecular Function 2018
Set type: genes annotated to a Gene Ontology molecular function

Genes (10):
unc-43, phkg-1, efk-1, mnk-1, phka-1, mak-2, cmk-1, ckk-1, phkb-1, mak-1
